GO term: GDP-dissociation inhibitor activity
Species: Bos taurus
Database: Gene Ontology annotations
Description: Prevents the dissociation of GDP from a GTPase, thereby preventing GTP from binding.
Identifier: GO:0005092
Synonyms: GDI
Parent terms: is a GTPase regulator activity
Child terms with annotated genes: Rab GDP-dissociation inhibitor activity (2); Rho GDP-dissociation inhibitor activity (3)
Aspect: molecular function
Evidence codes: IBA biological aspect of ancestor; IEA electronic annotation; ISS sequence or structural similarity

Genes annotated directly (5):
- EIF5 (eukaryotic translation initiation factor 5): enables, IBA
- GPSM2 (G protein signaling modulator 2): enables, IBA
- ITGB1BP1 (integrin subunit beta 1 binding protein 1): enables, ISS
- NGB (neuroglobin): enables, ISS
- SH3BP4 (SH3 domain binding protein 4): enables, IBA; IEA

Genes annotated directly: enables, IEA (6):
ARHGDIG, CCDC88A, CHM, CHML, GDI1, GDI2

Further genes annotated to more specific terms (2):
ARHGDIB, ARHGDIA
